dorsal organ ganglion
Drosophila melanogaster, Alliance of Genome Resources curated wild-type expression

Ganglion situated posterior to the larval dorsal organ which contains the cell bodies of the odorant receptor cells which send dendrites into the dorsal organ and axons to the antennal lobe via the larval antennal nerve.

Identifier: FBbt:00007227
Synonyms: DOG
Parent terms: is a ganglion; part of larval antennal segment

Genes expressed here (4):
- Ir25a (Ionotropic receptor 25a): (third instar larval stage, in situ reporter) PMID:36452407
- Sap47 (Synapse-associated protein 47kD): (third instar larval stage, immunohistochemistry) PMID:21368063
- Dll (Distal-less): (embryonic stage 16, immunohistochemistry) PMID:22307614
- ct (cut): (embryonic stage 16, immunohistochemistry) PMID:22307614
